RNA polymerase II CTD heptapeptide repeat kinase activity
Xenopus tropicalis, Gene Ontology annotations

Catalysis of the reaction: ATP + RNA polymerase II large subunit CTD heptapeptide repeat (consensus YSPTSPS) = ADP + H+ + phosphorylated RNA polymerase II.

Identifier: GO:0008353
Synonyms: RNA polymerase II carboxy-terminal domain kinase activity
Parent terms: is a protein serine/threonine kinase activity; is a RNA polymerase II CTD heptapeptide repeat modifying activity
Aspect: molecular function
Evidence codes: IBA biological aspect of ancestor; IEA electronic annotation; ISS sequence or structural similarity

Genes annotated directly (5):
- cdk13 (cyclin-dependent kinase 13): enables, IEA; IBA
- cdk12 (cyclin-dependent kinase 12): enables, IEA; ISS; IBA
- cdk9 (cyclin-dependent kinase 9): enables, IEA; ISS; IBA
- dyrk1a (dual specificity tyrosine-(Y)-phosphorylation regulated kinase 1A): enables, IEA; ISS
- cdk7 (cyclin-dependent kinase 7): enables, IEA; IBA

Genes annotated directly: enables, IEA (4):
cdk19, cdk1, cdk8, dyrk1a.2
